Cholesteatoma
Homo sapiens, DisGeNET, all sources

UMLS: C0008373
Class: Disease or Syndrome

Score 0.1 to 0.3 (3):
- EYA1 (EYA transcriptional coactivator and phosphatase 1)
- SIX1 (SIX homeobox 1)
- EHMT1 (euchromatic histone lysine methyltransferase 1)

Score below 0.1, mostly text-mined (132):
- IL1B (interleukin 1 beta)
- MIR21 (microRNA 21)
- EGF (epidermal growth factor)
- FGF7 (fibroblast growth factor 7)
- IL1A (interleukin 1 alpha)
- MYC (MYC proto-oncogene, bHLH transcription factor)
- TNF (tumor necrosis factor)
- TP53 (tumor protein p53)
- BMP2 (bone morphogenetic protein 2)
- CAMP (cathelicidin antimicrobial peptide)
- CTSD (cathepsin D)
- CTSL (cathepsin L)
- DEFB1 (defensin beta 1)
- DEFB4A (defensin beta 4A)
- EGFR (epidermal growth factor receptor)
- FGF2 (fibroblast growth factor 2)
- FN1 (fibronectin 1)
- HGF (hepatocyte growth factor)
- HMGB1 (high mobility group box 1)
- KRT16 (keratin 16)
- ATXN3 (ataxin 3)
- MMP9 (matrix metallopeptidase 9)
- PCNA (proliferating cell nuclear antigen)
- MAPK1 (mitogen-activated protein kinase 1)
- MAPK3 (mitogen-activated protein kinase 3)
- STAT3 (signal transducer and activator of transcription 3)
- TFPI (tissue factor pathway inhibitor)
- TGFB1 (transforming growth factor beta 1)
- TLR2 (toll like receptor 2)
- NOD2 (nucleotide binding oligomerization domain containing 2)
- CLEC4D (C-type lectin domain family 4 member D)
- DEFB4B (defensin beta 4B)
- A1BG (alpha-1-B glycoprotein)
- ABCA4 (ATP binding cassette subfamily A member 4)
- AKT1 (AKT serine/threonine kinase 1)
- ANGPT2 (angiopoietin 2)
- FAS (Fas cell surface death receptor)
- AREG (amphiregulin)
- STS (steroid sulfatase)
- BMI1 (BMI1 proto-oncogene, polycomb ring finger)
- BMP4 (bone morphogenetic protein 4)
- BMP6 (bone morphogenetic protein 6)
- CASP1 (caspase 1)
- CASP3 (caspase 3)
- CASP8 (caspase 8)
- CDKN1A (cyclin dependent kinase inhibitor 1A)
- CDSN (corneodesmosin)
- CLDN3 (claudin 3)
- CRK (CRK proto-oncogene, adaptor protein)
- MAPK14 (mitogen-activated protein kinase 14)
- CTNNB1 (catenin beta 1)
- CTSH (cathepsin H)
- CTSK (cathepsin K)
- ATN1 (atrophin 1)
- HBEGF (heparin binding EGF like growth factor)
- ERBB2 (erb-b2 receptor tyrosine kinase 2)
- ERBB4 (erb-b2 receptor tyrosine kinase 4)
- EREG (epiregulin)
- GJB2 (gap junction protein beta 2)
- CXCL8 (C-X-C motif chemokine ligand 8)
- IVL (involucrin)
- JAK1 (Janus kinase 1)
- KRT13 (keratin 13)
- KRT19 (keratin 19)
- LCN2 (lipocalin 2)
- LOX (lysyl oxidase)
- LY75 (lymphocyte antigen 75)
- MMP2 (matrix metallopeptidase 2)
- MRC1 (mannose receptor C-type 1)
- MT-CO2 (mitochondrially encoded cytochrome c oxidase II)
- NME1 (NME/NM23 nucleoside diphosphate kinase 1)
- NOS1 (nitric oxide synthase 1)
- NOS2 (nitric oxide synthase 2)
- PGF (placental growth factor)
- PIK3CA (phosphatidylinositol-4,5-bisphosphate 3-kinase catalytic subunit alpha)
- PIK3CB (phosphatidylinositol-4,5-bisphosphate 3-kinase catalytic subunit beta)
- PIK3CD (phosphatidylinositol-4,5-bisphosphate 3-kinase catalytic subunit delta)
- PIK3CG (phosphatidylinositol-4,5-bisphosphate 3-kinase catalytic subunit gamma)
- PSMD10 (proteasome 26S subunit, non-ATPase 10)
- PTGS2 (prostaglandin-endoperoxide synthase 2)
- PTN (pleiotrophin)
- RAF1 (Raf-1 proto-oncogene, serine/threonine kinase)
- S100A1 (S100 calcium binding protein A1)
- S100A7 (S100 calcium binding protein A7)
- SLPI (secretory leukocyte peptidase inhibitor)
- SPP1 (secreted phosphoprotein 1)
- SPRR2A (small proline rich protein 2A)
- SSRP1 (structure specific recognition protein 1)
- STAT5A (signal transducer and activator of transcription 5A)
- STAT5B (signal transducer and activator of transcription 5B)
- TGFA (transforming growth factor alpha)
- TIMP1 (TIMP metallopeptidase inhibitor 1)
- TLR4 (toll like receptor 4)
- VEGFA (vascular endothelial growth factor A)
- VTN (vitronectin)
- AIMP2 (aminoacyl tRNA synthetase complex interacting multifunctional protein 2)
- BECN1 (beclin 1)
- CLDN1 (claudin 1)
- TGM5 (transglutaminase 5)
- GRAP2 (GRB2 related adaptor protein 2)
- NOD1 (nucleotide binding oligomerization domain containing 1)
- CLEC10A (C-type lectin domain containing 10A)
- AHSA1 (activator of HSP90 ATPase activity 1)
- GJB6 (gap junction protein beta 6)
- CCL27 (C-C motif chemokine ligand 27)
- SPIN1 (spindlin 1)
- MGLL (monoglyceride lipase)
- ZHX2 (zinc fingers and homeoboxes 2)
- CLEC5A (C-type lectin domain containing 5A)
- RNF19A (ring finger protein 19A, RBR E3 ubiquitin protein ligase)
- POLDIP2 (DNA polymerase delta interacting protein 2)
- OSTF1 (osteoclast stimulating factor 1)
- PYCARD (PYD and CARD domain containing)
- CLEC4A (C-type lectin domain family 4 member A)
- TRPV6 (transient receptor potential cation channel subfamily V member 6)
- DEFB103B (defensin beta 103B)
- TRPV4 (transient receptor potential cation channel subfamily V member 4)
- CLEC7A (C-type lectin domain containing 7A)
- SESN2 (sestrin 2)
- ABCC11 (ATP binding cassette subfamily C member 11)
- CLEC6A (C-type lectin domain containing 6A)
- MARVELD2 (MARVEL domain containing 2)
- TRPV3 (transient receptor potential cation channel subfamily V member 3)
- CLEC4C (C-type lectin domain family 4 member C)
- CLEC12B (C-type lectin domain family 12 member B)
- MIR106B (microRNA 106b)
- MIR16-1 (microRNA 16-1)
- MIR203A (microRNA 203a)
- DEFB103A (defensin beta 103A)
- MIR451A (microRNA 451a)
- LY75-CD302 (LY75-CD302 readthrough)
- MTCO2P12 (MT-CO2 pseudogene 12)
